# DYRK1A (dual specificity tyrosine phosphorylation regulated kinase 1A)

Organism: Homo sapiens
Source: KEA3, PhosD.All library
Content: substrates predicted by PhosD

Predicted substrates (215):
MAPK8 SRPK1 HIPK3 RUNX2 AMPH CDK9 SH3GLB1 NUMB MELK MYO1E E2F1 ETS2 CUL2 PTK2B CDK12 CDK6 KPNB1 TP63 HIPK1 CSNK2A1 STK11 CTTN RBL2 TP73 AURKB
RYK BCR RBL1 LYN TTK NOSTRIN CDK8 CCNT1 MAPKAPK5 ABR CLK3 CABLES2 TFDP1 SNX9 DYRK1A ETS1 PPP1R13L CSNK1D RANBP2 CILK1 AURKA CSNK2A2 SMARCC1 CUL7 IKBKE
FOXO3 CHEK2 CUL1 MAPK1 PRKCD DCAF1 CDK2 LATS2 DNM2 KPNA2 SH3GL2 PPP2R5C GTF2F2 IRF3 MAPK3 MYBBP1A PPP2R1A CUL5 COPS3 CDK7 ATR EIF2AK2 GPS1 SH3BP4 APBB1
ENAH DAXX HTT MAP3K5 CTNNB1 AKT1 ERG FNBP1 CSNK1E CAMK1 PSMD6 ECT2 COPS2 NCK2 ITSN2 NLK PHKG2 CDK5R1 AP1B1 GRB2 CUL4A MAPK10 CUL9 NUAK1 ATM
PRKACB BMX DNM1 CEBPZ PRAM1 GTF2E2 DAPK1 PLK3 VRK2 TP53RK STK4 PACSIN2 TBP RPA2 ITSN1 BAIAP2L1 ARHGEF17 CCNA2 FOXO1 PLD2 PSMD11 TNK2 DAB2IP GTF2H1 PRKDC
XPO1 PBK RASGRF1 CHUK CHEK1 CSE1L PTK2 KPNA4 AP2A2 PLCG1 ARID1A CAND1 MAP3K1 ABL1 EPHA3 PIK3R1 SH3GL1 CUL3 CCNB1 CLTC RB1 CCNE1 CDK4 HMGB1 MAPK14
HUWE1 DAPK3 CDK11A KDM1A HIPK2 UBASH3A AP2B1 TSC2 BIN1 DNMBP SF3B1 MAPK9 CCNK H1-2 MAP3K10 ERBB4 PRKACA DVL2 GTF2B PRKCA STAT3 NOC2L CCNG1 MTOR STAT6
TRRAP MAPK6 RUNX1 GTF2F1 SRC TEC IRS4 CDK1 POLR2A PLD1 CDK5 PLK1 IKBKB MAPK11 TP53 IGF1R TP53BP2 PACSIN1 GSK3B LRRK2 CCND1 PRKD1 NCK1 COPS4 VRK1
NF1 VASP FOXG1 CUL4B SH3KBP1 CCNH CABLES1 BRF1 CCNL2 MAPK7 CSNK1A1 TBC1D4 SH3GL3 BTK PACSIN3
